protein-L-histidine N-tele-methyltransferase activity
Drosophila melanogaster, Gene Ontology annotations

Catalysis of the reaction: L-histidyl-[protein] + S-adenosyl-L-methionine = N(tele)-methyl-L-histidyl-[protein] + S-adenosyl-L-homocysteine.

Identifier: GO:0018064
Synonyms: peptidyl-histidine N-methyltransferase activity
Parent terms: is a N-methyltransferase activity; is a protein methyltransferase activity; is a S-adenosylmethionine-dependent methyltransferase activity
Aspect: molecular function
Evidence codes: IBA biological aspect of ancestor; IDA direct assay; IEA electronic annotation; ISS sequence or structural similarity

Genes annotated directly (2):
- CG17219 (uncharacterized protein): enables, IEA; IBA
- Setd3 (SET domain containing 3): enables, IDA PMID:30526847; IEA; ISS; IBA
